# mitochondrial complex I intermediate assembly complex

Organism: Gallus gallus
Source: Gene Ontology annotations
Aspect: cellular component
Evidence codes: IEA electronic annotation

A protein complex involved in mitochondrial respiratory chain complex I (MCI) assembly. The mitochondrial complex I intermediate assembly (MCIA) complex is an inner mitochondrial membrane complex required for the aggregation, arrangement and bonding together of the subunits of the ND2-module of MCI. In humans, the MCIA complex is formed from NDUFAF1, ACAD9, ECSIT, TMEM126B, TMEM186 and COA1.

Genes annotated directly (3):
- ACAD9 (acyl-CoA dehydrogenase family member 9): part of, IEA
- NDUFAF1 (NADH:ubiquinone oxidoreductase complex assembly factor 1): part of, IEA
- TMEM186 (transmembrane protein 186): part of, IEA

Identifier: GO:0160295
Synonyms: MCIA complex; mitochondrial CI assembly complex
Parent terms: is a inner mitochondrial membrane protein complex
